Organism: Homo sapiens
Source: Gene Ontology annotations
Aspect: molecular function
Evidence codes: IBA biological aspect of ancestor; IDA direct assay; IEA electronic annotation; NAS non-traceable author statement

Genes annotated directly (11):
- DDX39B (DExD-box helicase 39B): enables, IDA PMID:18593880
- EIF5A (eukaryotic translation initiation factor 5A): enables, IDA PMID:9285100
- LARP7 (La ribonucleoprotein 7, transcriptional regulator): enables, IDA PMID:32017898; IEA
- LSM2 (LSM2 homolog, U6 small nuclear RNA and mRNA degradation associated): enables, NAS PMID:10523320
- LSM4 (LSM4 homolog, U6 small nuclear RNA and mRNA degradation associated): enables, IBA
- LSM7 (LSM7 homolog, U6 small nuclear RNA and mRNA degradation associated): enables, NAS PMID:10523320
- LSM8 (LSM8 homolog, U6 small nuclear RNA associated): enables, NAS PMID:10523320
- PRPF4 (pre-mRNA splicing tri-snRNP complex factor PRPF4): enables, IBA
- RBM22 (RNA binding motif protein 22): enables, IDA PMID:22246180; IBA
- SART3 (spliceosome associated factor 3, U4/U6 recycling protein): enables, IDA PMID:12032085; IDA PMID:14749385; IDA PMID:15314151
- TUT1 (terminal uridylyl transferase 1, U6 snRNA-specific): enables, IDA PMID:28589955

Genes annotated directly: enables, IEA (5):
Homo sapiens (human) HSALNT0098818, LOC105370614, LOC124902190, LOC124906134, PRPF8

Shown not to apply (1):
- SART3 : enables, IDA PMID:15314151

Complexes and other annotated entities (40):
- HSALNT0109507: enables, IEA
- HSALNT0151042: enables, IEA
- HSALNT0129892: enables, IEA
- HSALNT0143010: enables, IEA
- non-protein coding lnc-IDNK-3:4: enables, IEA
- HSALNT0193753: enables, IEA
- HSALNT0011403: enables, IEA
- HSALNT0112492: enables, IEA
- HSALNT0143006: enables, IEA
- HSALNT0141113: enables, IEA
- HSALNT0177083: enables, IEA
- HSALNT0214485: enables, IEA
- HSALNT0186765: enables, IEA
- ATOH7 (atonal bHLH transcription factor 7): enables, IEA
- HSALNT0389253: enables, IEA
- non-protein coding lnc-RPUSD4-1:1: enables, IEA
- HSALNT0110261: enables, IEA
- non-protein coding lnc-HBEGF-2:11: enables, IEA
- non-protein coding lnc-HBEGF-2:8: enables, IEA
- HSALNT0080076: enables, IEA
- HSALNT0082147: enables, IEA
- non-protein coding lnc-FAM84B-86:1: enables, IEA
- HSALNT0016306: enables, IEA
- novel transcript: enables, IEA
- U4 spliceosomal RNA: enables, IEA
- HSALNT0143005: enables, IEA
- non-protein coding lnc-CCDC87-1:1: enables, IEA
- HSALNT0167998: enables, IEA
- HSALNT0305736: enables, IEA
- HSALNT0231980: enables, IEA
- HSALNT0051865: enables, IEA
- HSALNT0280566: enables, IEA
- HSALNT0143009: enables, IEA
- non-protein coding lnc-IDNK-3:2: enables, IEA
- non-protein coding lnc-ULBP3-3:1: enables, IEA
- non-coding RNA: enables, IEA
- HSALNT0177084: enables, IEA
- non-protein coding lnc-PLA2G1B-2:3: enables, IEA
- non-protein coding lnc-COX5B-2:3: enables, IEA
- HSALNT0030642: enables, IEA

Further genes annotated to more specific terms (2):
- LSM3 (LSM3 homolog, U6 small nuclear RNA and mRNA degradation associated)
- METTL16 (methyltransferase 16, RNA N6-adenosine)

GO term: U6 snRNA binding
Binding to a U6 small nuclear RNA (U6 snRNA).
Identifier: GO:0017070
Parent terms: is a snRNA binding
Child terms with annotated genes: U6 snRNA 3'-end binding (2)
